Organism: Homo sapiens
Source: Harmonizome dataset TargetScan Predicted Conserved microRNA Targets
Set type: microRNA
Association: target gene-microRNA associations predicted using conserved miRNA seed sequences
Measurement: association by computational motif search

Genes (185):
AMELX, RALB, MEF2C, CBLL1, ZEB2, UHRF1, RAB39A, KCMF1, RBM25, TMEM9B, CC2D1A, DROSHA, PABPC1L2B, SELENOK, EPB41L1, NACC2, SORCS3, PALD1, HOXC4, PKDCC, CSNK1D, ZFC3H1, AGO2, UNC13A, SNRK,
ZFY, CCNL1, SIX3, ZBTB33, IL20RA, PISD, NRARP, SP4, COLGALT1, LARP4B, CPEB4, ING3, ZZEF1, RAPGEF1, KIF1B, RBFOX2, NEUROG2, ERLEC1, TEAD1, ACVR2B, MASP1, CEP350, KPNA6, GSK3B, SMAD4,
LTBP2, NHSL3, PPP1R13B, ATG7, KLF4, ATG2B, CD40LG, TP53INP2, ZNF740, ARSB, C2orf72, PCBP4, TCEANC2, CNOT2, TOR1B, UNC5C, KDM4A, CACNA1I, ENAH, HDAC2, GLS2, CA7, LMOD1, NCOA7, PTPN5,
ZNF148, SCARB1, KCNC4, AIF1L, ARID4B, WIPF1, FBXL2, PTCHD1, ZRANB2, EIF4B, KIAA1549L, POLR2F, UBE2F, CACNA2D2, NCBP1, MYO5A, TFAP2A, NFAM1, FGF7, FSTL4, KPNA4, NTNG1, FOXK1, ADAP2, DYRK1A,
EPC2, SPATS2L, TMEM132C, CPSF7, KHDRBS1, FAM131A, OSGIN2, HDX, MMD2, DENND5B, SERBP1, RIMS2, RERE, HK1, TNRC18, SORCS1, SMG6, LCLAT1, TBC1D13, MBNL1, CLTC, PPP1R9B, NODAL, ANKRD52, TLCD5,
PPARGC1B, METTL6, TMEM115, ARHGEF15, CDC42BPB, PTP4A1, PTPN14, PPP3CA, TRAF4, SZRD1, BCL6, POU2F1, GNAI2, SPSB4, UTP14C, RBM24, TSPAN2, GRIN1, HOXC5, AMD1, CRISPLD2, KLF15, IGFBP5, PAFAH2, KCNA1,
CREBBP, NALF2, DPYSL3, ZNF526, SOX12, CADM3, KLF12, SUSD6, XPNPEP3, COX15, MAP4K4, VPS53, ASB6, BNC2, LMBR1, FAM3A, NCDN, ZIC1, ESR1, RASGRF1, IGF1R, NLN, TRPM7, KSR2, ONECUT2,
FAM53B, NFIB, NPTX1, PRDM16, RORA, BCL2, BTG1, RIMKLA, SPN, ETV6

Gene list: hsa-miR-4288
Link: http://www.targetscan.org/cgi-bin/targetscan/vert_70/targetscan.cgi?mirg=hsa-miR-4288
